Organism: Homo sapiens
Source: miEAA, miRTarBase mature

microRNAs (1):
- hsa-miR-1-3p

microRNA set: DOLPP1
